# POU2F3 (POU class 2 homeobox 3)

Organism: Homo sapiens
Source: ChEA3 tissue library, all tissues
Content: genes co-expressed with the factor in samples of this tissue

Co-expressed genes (300):
TRPM5, DRD5P2, POU2AF2, RP11-12A20.6, BMX, RGS13, AVIL, SH2D6, ZNF66, PCDHB1, CHST5, HTR3E, MTHFD2P1, CDKL1, GBP1P1, RP11-216M21.1, PDGFA, HLA-V, ZNF585B, KCNMB1, RSPO4, TRIM72, DCUN1D3, ALG14, PCNX2,
FAM27E3, BORCS8, HOXC5, MARVELD2, HNRNPA1P54, MYO3B, RP11-38O23.4, ABC7-42418200C9.1, KLLN, RPS2P45, LRRC37A, NUPR1, PGBD4, UBTFL11, RPLP0P2, HMX2, GPR85, RP11-536C10.3, ZNF414, AC079248.1, DRD5, RNASEH2B, ZNF688, RPS3AP46, ATXN3,
PPM1N, SULT1A1, MROH7, ACKR2, CNR2, TTC39C, UBTFL9, AFMID, KCNJ6, TCF23, RHD, SCUBE1, RP11-93O17.2, RP11-43P5.1, CACNA1A, PPIAL4G, SFI1, AC067940.1, PTGIR, NIFKP4, RP11-473P24.2, EFR3B, SACK1F, ZNF578, ALKAL1,
RP11-354K4.1, SHOX, ADAP1, SLC25A48, MMACHC, KIAA1210, HMGN1P14, RP11-113I24.1, INO80C, EMX2, SCLY, RP11-822E23.6, RPGRIP1, GSDMA, AC083899.1, RBM47, ZNF70, RP1-34L19.1, BTBD19, GSTO2, ZNF320, RNFT2, AC009299.4, SAMD12, PPIL6,
SPATA4, GPR35, PSD2, PPARA, OR7E126P, ZBTB8B, SEC14L6, ADRB1, MIX23, BTBD7P1, RP3-455H14.1, SLC60A2P1, KB-1980E6.2, RSKR, HCAR1, RP11-15G8.1, LPIN3, MPV17L, AGO2, TCEANC2, POU2AF1, STPG1, CD47, TTC7B, LIPH,
PDE11A, RSRC1, CATSPERG, SUZ12P1, GTF2IRD2, DAW1, AP4S1, RP11-628J14.1, C4orf36, TFAP4, FAM27E2, AC110926.4, ZBTB8A, ZNF891, ZNF26, DBP, TRIM73, MCF2L2, ERCC4, MARCKSL1P2, TMEM213, ADAMTS7P4, INPP5B, SAG, C6orf132,
AP002962.1, ZNF557, MYLK3, RP11-307A17.2, BROX, FBXO48, FUT2, ZFR2, SRGAP2B, PIPSL, RP1L1, PDE6A, RAB12, SEPTIN7P2, OPRD1, SERAC1, USP27X, AP006285.1, AP006285.2, MS4A10, HMGB3P20, NDP, ZNF527, RAD52, ANKS4B,
CRPPA, HLA-DPB2, SENP2, GPLD1, PGPEP1, SLC26A8, FLG2, MS4A2, CDKL5, ETFBKMT, MORN3, MOGAT3, SYT12, TLCD2, PDZD7, NPFFR1, BCL10, ZNF100, DNAJB5P1, ZNF774, RP11-648O15.1, RP11-111M22.2, SPATA17, FOXL2NB, SLC29A4,
AC156455.2, NEK8, GAN, PKD1L2, NUGGC, CFAP92, RP11-568K15.1, GDPGP1, MKRN9P, METTL16, CCNB3P1, ZNF665, SLC25A16, ATP1A4, FAM124A, KLHL33, ZNF471, FGF8, RPL32P3, LA16C-431H6.6, RP11-503N18.5, RP11-350G24.2, GPR83, TSLIG1, KRT1,
CHST12, KBTBD7, RP5-994D16.11, FAM76A, USHBP1, ZBTB20, KSR2, EYA3, CTD-2521M24.4, AC002429.5, CRX, TEDDM1, AC000367.1, NOXO1, HTN1, XPNPEP3, OLA1P3, WNT3, DPP6, GDNF, KCNV1, ZNF99, PLPP2, PCDHA4, C10orf67,
ADGRD2, KIF26B, MEIOC, CTC-543D15.1, C1orf167, PLA2G4D, KCNG4, GPATCH2, C2orf92, ZNF793, CCDC122, DOCK8-AS1, ZNG1E, FLRT2, RP5-1000K24.2, ZNF674, KXD1, ZNF570, TMEM68, LHFPL5, IRAG2, TSPAN10, RP11-586D19.1, SSH1, RP11-566K19.12,
CFAP97D1, MARVELD3, BCDIN3D, RP11-515E23.1, SYT14, CA5A, TIMM50, SHISA9, SIX3, IZUMO2, RP11-606M12.1, AP005901.1, CCNDBP1, ZNF273, SLITRK4, OLA1P2, PARD6B, IGSF9, CYB5R5, LYPD5, EFCAB3, ZNF492, NCMAP, SPIB, USF1
